Gene list: embryonic digestive tract morphogenesis (GO:0048557)
Species: Caenorhabditis elegans
Database: WormEnrichr library GO Biological Process AutoRIF Predicted zscore
Set type: genes predicted for the term from their co-expression with genes already linked to it

Genes (200):
aat-3, afd-1, ajm-1, alg-1, alg-2, apa-2, arrd-4, atf-2, atf-6, atg-2, B0228.6, baz-2, bed-2, bet-2, C06B8.7, C16H3.3, C52B9.8, cam-1, cbp-1, cdc-25.2, cdh-1, cdh-3, cdh-4, cdh-9, ced-11,
ceh-20, cfz-2, chd-3, chd-7, chts-1, clec-78, cnt-2, coh-1, col-121, col-76, col-99, crb-1, D2005.6, daf-19, daf-3, ddr-1, ddr-2, dep-1, dex-1, dgn-1, din-1, dip-2, dlg-1, dpy-21, dpy-22,
dpy-27, dys-1, ebax-1, efn-4, egl-27, egl-46, elks-1, epg-7, epi-1, eya-1, F08G2.7, F10G8.8, F14B4.1, F33E2.5, F46H5.4, F47G4.4, F52G3.1, F53B3.5, fbxc-51, fln-2, fmi-1, frm-5.1, gap-2, gck-4, gei-4,
gei-8, gogo-1, grdn-1, hbl-1, hlb-1, hmp-1, hmr-1, hpk-1, hrpr-1, hsp-3, hst-3.2, ifa-3, igcm-1, igcm-2, igcm-3, inx-3, jac-1, jmjd-3.1, K01A2.3, K09F5.6, K10C3.4, kal-1, lam-1, lam-2, lam-3,
ldb-1, let-418, let-526, lgl-1, lin-17, lin-59, lin-66, lrch-1, lrk-1, lron-11, lrp-2, mab-20, madd-2, magi-1, mec-8, mig-10, mig-15, mig-38, miz-1, mtm-5, myrf-2, nab-1, ncam-1, ncx-3, nhr-25,
nlr-1, noah-1, nsy-1, osg-1, pat-3, pdi-2, pha-4, pkn-1, plx-2, pop-1, pqn-15, pqn-41, pqn-65, ptp-1, ptp-3, ptr-25, ptrn-1, pxd-1, R03H10.2, R09E10.5, rga-2, rga-9, rho-1, rig-1, rsf-1,
sam-10, sax-3, scd-1, sdn-1, sec-16A.2, set-16, set-19, shn-1, sma-1, sma-9, sor-1, spat-3, spc-1, src-1, sup-26, sup-37, syd-2, syd-9, syg-1, syg-2, T04F8.9, T09B4.5, T26C12.3, tag-278, ten-1,
tln-1, toca-1, tol-1, ttx-1, ttyh-1, unc-33, unc-44, unc-5, unc-70, unc-73, unc-84, vab-1, vab-15, vab-3, vav-1, W01C8.5, W03G11.4, Y39G10AR.11, Y64G10A.7, Y75B8A.6, zag-1, zfp-1, ZK287.1, zoo-1, ztf-6
